Organism: Homo sapiens
Source: Gene Ontology annotations
Aspect: biological process
Further genes annotated only to more specific terms: 1120
Evidence codes: IBA biological aspect of ancestor; IDA direct assay; IEA electronic annotation; IMP mutant phenotype; ISS sequence or structural similarity

Genes annotated directly (13):
- CHRNB2 (cholinergic receptor nicotinic beta 2 subunit): involved in, IMP PMID:17900292
- REST (RE1 silencing transcription factor): involved in, IMP PMID:24670762
- KCNJ11 (potassium inwardly rectifying channel subfamily J member 11): involved in, IMP PMID:15115830; IMP PMID:18073297
- CHRNB1 (cholinergic receptor nicotinic beta 1 subunit): involved in, IMP PMID:11104662; IEA
- ABAT (4-aminobutyrate aminotransferase): involved in, ISS; IEA
- CHMP4A (charged multivesicular body protein 4A): involved in, IMP PMID:21975012
- CHMP4B (charged multivesicular body protein 4B): involved in, IMP PMID:21975012
- WFS1 (wolframin ER transmembrane glycoprotein): involved in, IMP PMID:9817917
- DDO (D-aspartate oxidase): involved in, IMP PMID:28560262; ISS; IEA
- CHRNA4 (cholinergic receptor nicotinic alpha 4 subunit): involved in, IMP PMID:17613539; IMP PMID:7550350
- ADGRV1 (adhesion G protein-coupled receptor V1): involved in, IMP PMID:12402266
- PCSK1N (proprotein convertase subtilisin/kexin type 1 inhibitor): involved in, IEA; ISS
- DNAJB6 (DnaJ heat shock protein family (Hsp40) member B6): involved in, IDA PMID:11896048

Genes annotated directly: involved in, IEA (33):
- OR52B4 (olfactory receptor family 52 subfamily B member 4)
- OR52B6 (olfactory receptor family 52 subfamily B member 6)
- OR52D1 (olfactory receptor family 52 subfamily D member 1)
- OR52P1 (olfactory receptor family 52 subfamily P member 1 (gene/pseudogene))
- OR52L1 (olfactory receptor family 52 subfamily L member 1)
- SARM1 (sterile alpha and TIR motif containing 1)
- OR52E2 (olfactory receptor family 52 subfamily E member 2)
- EYS (EGF-like photoreceptor maintenance factor)
- OR52R1 (olfactory receptor family 52 subfamily R member 1)
- OR52B2 (olfactory receptor family 52 subfamily B member 2)
- OR52N4 (olfactory receptor family 52 subfamily N member 4)
- CHD7 (chromodomain helicase DNA binding protein 7)
- OR52A1 (olfactory receptor family 52 subfamily A member 1)
- OR52A5 (olfactory receptor family 52 subfamily A member 5)
- OR52N5 (olfactory receptor family 52 subfamily N member 5)
- OR52N1 (olfactory receptor family 52 subfamily N member 1)
- OR52K2 (olfactory receptor family 52 subfamily K member 2)
- OR52Z1 (olfactory receptor family 52 subfamily Z member 1 (gene/pseudogene))
- PAX6 (paired box 6)
- OR52E5 (olfactory receptor family 52 subfamily E member 5)
- OR52I2 (olfactory receptor family 52 subfamily I member 2)
- OR52E8 (olfactory receptor family 52 subfamily E member 8)
- OR52N2 (olfactory receptor family 52 subfamily N member 2)
- OR52H1 (olfactory receptor family 52 subfamily H member 1)
- OR52W1 (olfactory receptor family 52 subfamily W member 1)
- OR52L2P (olfactory receptor family 52 subfamily L member 2 pseudogene)
- OR52M1 (olfactory receptor family 52 subfamily M member 1)
- OR52J3 (olfactory receptor family 52 subfamily J member 3)
- OR52E1 (olfactory receptor family 52 subfamily E member 1 (gene/pseudogene))
- OR52E6 (olfactory receptor family 52 subfamily E member 6)
- CACNA1D (calcium voltage-gated channel subunit alpha1 D)
- OR52E4 (olfactory receptor family 52 subfamily E member 4)
- OR52K1 (olfactory receptor family 52 subfamily K member 1)

Genes annotated directly: involved in, IBA (4):
AFF4 AFF3 AFF1 AFF2

GO term: nervous system process
An organ system process carried out by any of the organs or tissues of the neurological system.
Identifier: GO:0050877
Synonyms: neurological system process; neurophysiological process
Parent terms: is a system process
Child terms with annotated genes: nervous system process involved in regulation of systemic arterial blood pressure (8); regulation of respiratory gaseous exchange by nervous system process (6); sensory perception (857); transmission of nerve impulse (39); neuronal action potential propagation (2); cognition (221); neuromuscular process (82); detection of mechanical stimulus involved in sensory perception of sound (13); cerebrospinal fluid circulation (3); chemical synaptic transmission, postsynaptic (63)
